# THYN1 (thymocyte nuclear protein 1)

Organism: Homo sapiens
Source: ChEA3 tissue library, lung
Content: genes co-expressed with the factor in samples of this tissue

Co-expressed genes (300):
HIKESHI, COXFA4, NDUFA13, BUD31, COA3, PSMB1, TFPT, SNRPC, NDUFB9, OCIAD2, PSMA1, PSMA2, PSMB3, MRPL54, MICOS13, ATP5PO, WDR83OS, MRPS24, MRPL13, EIF6, TRAPPC4, NEDD8, NDUFB7, MRPL22, MRPL36,
PSPHP1, POLR2G, SNRPD2, SDHD, UQCR11, SELENOH, RPL36AL, RP11-208G20.2, ZNRD2, UQCRQ, PDCD6, LSM6, ANAPC13, DAD1, GTF3A, DPY30, NDUFAB1, NDUFC1, RPL7P6, NAA20, CAPZA2, MRPL15, MRPL27, NDUFB6, MRPL50,
PPIAP21, PEX3, C11orf98, ATP5MC1, NOP16, METTL5, NOSIP, TMEM205, ATRAID, ARL4A, ZNF706, NCBP2AS2, STYXL1, C19orf53, NGDN, RPP21, NDUFA11, SDHAF3, CCDC167, NDUFB3, PSMD10, ADIRF, POLR1F, EEF1E1, YAE1,
PRDX2, PFDN1, PSMG3, UQCC4, MRPL34, UCHL3, TMEM216, RPP40, GGCT, GEMIN7, SLC67A1-AS, ISCA2, ANAPC11, MRPS18A, PBDC1, TCEAL8, MRPL55, BEX5, RPL7P32, PSMA7, EXOSC8, SBDS, MRPL32, BANF1, QDPR,
TMEM208, NXT1, FDX2, RP11-646D13.1, EIF3M, RP11-270C12.3, NDUFS3, TOMM6, MRPS18C, PSMD13, PET100, ALG5, TRMT112, TIMM10, STAG3L4, PSME2, NDUFA1, COMMD8, TAF9, MRPS7, POLR2K, COPE, MRPL21, LSM5, PSMB6,
SRP14, MYDGF, SRPRB, H3-3B, MT-CYB, GRPEL1, MRPL58, IFTAP, NDUFB8, KRABD1, RPL26L1, RPA3, TRAPPC2B, DBNDD2, PSMC2, PAK1IP1, VTA1, SKP1, MPHOSPH6, ANAPC10, PTS, LCMT1, TTC1, C1GALT1C1, AC024592.12,
PLGRKT, MTCH2, AIMP2, LSM2, BEX2, MDH1, COMMD5, TP53RK, TH, SPCS2, DNAJC19, BUD23, NME1, TIMM23, PSMB2, DUSP23, NDUFB10, DGCR6L, EEF1AKMT1, MRPL39, AK6, TCEAL1, PYURF, HSPE1-MOB4, DGUOK,
SLIRP, COMMD9, UQCC3, ASF1A, CH17-13I23.3, NDUFA8, ROMO1, TIMM21, ECE2, MRPL17, LAMTOR2, PSMB9, RPL7P44, PSMA5, REXO2, SFT2D1, SBDSP1, NR2C2AP, CD163L1, COPS8, TMEM230, COMMD3, NDUFS8, FAM32A, FAU,
BLVRA, EXOSC5, TMEM126A, UNC50, NUBP1, STEAP1B, HAUS1, CHCHD7, CLIC1, KRT10-AS1, STRA13, PSMC1P1, CHMP2A, PSENEN, TMEM218, NUDT1, TMEM147, TEFM, CDA, PSMA3, UBL5, SUCLA2, SUMO1, HAUS7, POP4,
OSTC, MKKS, SLC25A5, TMEM179B, TEX30, TMEM14C, LAGE3, PSMB5, RP11-240B13.2, MRPL1, CFAP20, LL22NC03-80A10.6, HUS1, NHP2, ST7, MRPS9, MRPS14, RP11-104G3.7, TNFRSF6B, NDUFA12, RP11-111K18.1, ALKBH3, CIAO2A, SIVA1, POLR1H,
MRPL57, COX6C, TMSB4XP2, TMA16, ZSCAN16, POMP, COX6B1, BTF3L4P2, MDP1, TMED1, SDCBP, HINT2, FBXO4, MED10, ARL2, EXOSC1, CYCS, LAMTOR5, PDZD11, ECI2, MPC1, MRPS12, CNOT7, RPF2, HIGD2A,
LTV1, CD320, MTERF3, COMMD1, PRSS3, C11orf58, CCDC124, AL022067.1, COX5B, DEMA1, UMAD1, YIF1A, SF3B5, TMEM242, TBCB, TIMM8A, DCAF13, XAGE1A, ELOF1, PDE6D, RP11-345J4.5, MMADHC, ABRACL, TIMMDC1, EXOSC4
